Organism: Sus scrofa
Source: Gene Ontology annotations
Aspect: molecular function
Evidence codes: IBA biological aspect of ancestor; IEA electronic annotation

Genes annotated directly (9):
- MTM1 (myotubularin 1): enables, IEA; IBA
- MTMR1 (myotubularin related protein 1): enables, IBA
- SYNJ2 (synaptojanin 2): enables, IEA
- PTPRQ (protein tyrosine phosphatase receptor type Q): enables, IEA
- MTMR4 (myotubularin related protein 4): enables, IBA; IEA
- MTMR3 (myotubularin related protein 3): enables, IEA; IBA
- MTMR14 (myotubularin related protein 14): enables, IBA; IEA
- MTMR2 (myotubularin related protein 2): enables, IEA; IBA
- SYNJ1 (synaptojanin 1): enables, IEA

GO term: phosphatidylinositol-3,5-bisphosphate 3-phosphatase activity
Catalysis of the reaction: 1-phosphatidyl-1D-myo-inositol 3,5-bisphosphate + H2O = 1-phosphatidyl-1D-myo-inositol 5-phosphate + phosphate + 2 H+.
Identifier: GO:0052629
Parent terms: is a phosphatidylinositol-3,5-bisphosphate phosphatase activity
